GO term: 3-oxo-5-alpha-steroid 4-dehydrogenase (NADP+) activity
Species: Macaca mulatta
Database: Gene Ontology annotations
Description: Catalysis of the reaction: 3-oxo-5alpha-steroid + NADP+ = a 3-oxo-delta(4)-steroid + H+ + NADPH.
Identifier: GO:0047751
Parent terms: is a 3-oxo-5-alpha-steroid 4-dehydrogenase activity; is a enone reductase activity
Aspect: molecular function
Evidence codes: IEA electronic annotation

Genes annotated directly (3):
- SRD5A1 (steroid 5 alpha-reductase 1): enables, IEA
- SRD5A2 (steroid 5 alpha-reductase 2): enables, IEA
- SRD5A3 (steroid 5 alpha-reductase 3): enables, IEA
